# GSK1389063A

Organism: Homo sapiens
Source: Probes & Drugs

Targets (25):
- GRK6 (G protein-coupled receptor kinase 6): inhibitor; biochemical pActivity 7.03
- PRKCA (protein kinase C alpha): inhibitor; biochemical pActivity 5.63
- PRKACA (protein kinase cAMP-activated catalytic subunit alpha): inhibitor; biochemical pActivity 7.93
- CDC42BPB (CDC42 binding protein kinase beta): inhibitor; biochemical pActivity 7.09
- PRKAG1 (protein kinase AMP-activated non-catalytic subunit gamma 1): inhibitor; biochemical pActivity 6.01
- LATS1 (large tumor suppressor kinase 1): inhibitor; biochemical pActivity 6.54
- PKN2 (protein kinase N2): inhibitor; biochemical pActivity 6.05
- PKN1 (protein kinase N1): inhibitor; biochemical pActivity 6.47
- CDKL5 (cyclin dependent kinase like 5): inhibitor; biochemical pActivity 5.86
- ROCK1 (Rho associated coiled-coil containing protein kinase 1): inhibitor; biochemical pActivity 7.75
- PRKACB (protein kinase cAMP-activated catalytic subunit beta): inhibitor; biochemical pActivity 7.63
- PKN3 (protein kinase N3): inhibitor; biochemical pActivity 6.04
- AKT1 (AKT serine/threonine kinase 1): biochemical pActivity 8.41
- PRKAA1 (protein kinase AMP-activated catalytic subunit alpha 1): inhibitor; biochemical pActivity 5.8
- AKT2 (AKT serine/threonine kinase 2): biochemical pActivity 7.3
- CDC42BPA (CDC42 binding protein kinase alpha): inhibitor; biochemical pActivity 6.12
- ROCK2 (Rho associated coiled-coil containing protein kinase 2): inhibitor; biochemical pActivity 7.67
- PRKAG2 (protein kinase AMP-activated non-catalytic subunit gamma 2): inhibitor; biochemical pActivity 6.06
- PRKX (protein kinase cAMP-dependent X-linked catalytic subunit): inhibitor; biochemical pActivity 6.89
- PRKG1 (protein kinase cGMP-dependent 1): inhibitor; biochemical pActivity 7.56
- RPS6KB1 (ribosomal protein S6 kinase B1): inhibitor; biochemical pActivity 6.89
- AKT3 (AKT serine/threonine kinase 3): biochemical pActivity 8.7
- RPS6KA5 (ribosomal protein S6 kinase A5): inhibitor; biochemical pActivity 6.05
- PRKCD (protein kinase C delta): inhibitor; biochemical pActivity 5.76
- CDC42BPG (CDC42 binding protein kinase gamma): inhibitor; biochemical pActivity 7.67
